Organism: Homo sapiens
Source: Harmonizome dataset TargetScan Predicted Nonconserved microRNA Targets
Set type: microRNA
Association: target gene-microRNA associations predicted using nonconserved miRNA seed sequences
Measurement: association by computational motif search

Genes (239):
ADAM9, SLBP, LRCH1, PRH1, PRAMEF5, PRAMEF9, B3GALT2, PRAMEF15, CLSTN3, LRRC4C, SLC13A3, ATP13A3, SORCS1, PRAMEF11, MYLK4, SLAMF7, NUCKS1, TCHHL1, ZNF268, PRAMEF4, SDR16C5, EXOC5, DPY19L2, ETFA, FKBP5,
ZC3H6, SEC63, TIGD6, ETNK1, ZNF25, ATOSA, POLR3G, IPO8, MEIS1, PCDH11X, NCMAP, RAB30, PIBF1, CCDC122, GPR135, HOMER1, DNAH5, ACAD10, DCAF13, RP1L1, ENY2, CCK, GNE, OSTM1, TRAIP,
CNTRL, HTATIP2, MATN2, VPS13C, SAMD8, PSG1, IRAK3, BCL2L11, TCF21, SCN9A, LMOD2, ZNF543, RTL4, TRPS1, ANP32A, NKX2-4, FLRT1, TMEM237, C1orf141, PAPPA2, PTGER4, SEMA4A, LRIT1, GOLM2, FAM120B,
CCSER2, TWIST1, DARS2, MACIR, SLC3A1, RWDD2A, GTF3C3, FAM161A, ATPAF2, FBXL2, LILRB3, TET2, ABCD3, DCAF1, DLX6, BCDIN3D, ZC3H13, C8A, RELA, CDH19, AZIN1, PUM2, AADACL3, RNF166, LCMT2,
LDHA, CCDC112, APTX, CAPN7, FNBP1L, SLC38A4, CHST3, ZFP36, ISLR2, STAG2, GPSM2, ANKS1B, KCTD3, PDLIM3, KLHL31, TADA2B, FAM171B, PATJ, RCAN2, SOX5, NFASC, ANTXR1, ERLIN1, TPM1, EPDR1,
CRACD, NPFFR2, NUP50, DYNC1LI1, PTMA, GSTM3, TRIM63, GOLGA6L9, ERMAP, CCT8L2, GGT6, MYEF2, GPR88, TRIM37, TK2, RSPH1, KLLN, NCKAP1, VPS13A, MTX3, BLOC1S5, TMEM174, CYP2C18, XRRA1, KPNB1,
APPBP2, SUDS3, FBXO34, MECR, FYTTD1, EML5, FSTL1, SPIN4, PAK5, PCSK2, MTMR11, HEATR9, CXorf58, GPX7, CBS, DLK1, MXI1, PLAA, ODR4, ZCRB1, CHAD, HTR2B, TPX2, DUSP11, RUFY2,
DCDC1, FAM3C, PBOV1, DPYD, MS4A6A, TMEM176B, ERC1, MZT1, GON7, CCR2, FCGR2B, SLC22A9, AIPL1, ATP1A2, ATP23, HSPA12A, MGP, ADORA3, RFTN2, SPEF2, C2CD2, JCHAIN, BRI3BP, DEFB132, CSNK1G1,
SMG7, ADSS2, GPR179, ZNF607, RPS6KA6, CRACDL, LINC02860, CPNE2, TMEM123, SYF2, LRRC58, GNAI3, TTC39A, CRISP3, SRSF2, ZIC3, GNA13, NR2E3, TAF7L, NUP160, C1orf162, COIL, RYBP, EVI2B, SP3,
NETO1, ZNF91, KLF17, TAFA4, TYRP1, HIF1AN, FGA, TTPAL, ANKRD34B, DTX3L, COL11A1, C1QA, RBPJ, MRPS21

Gene set: hsa-miR-4445
Link: http://www.targetscan.org/cgi-bin/targetscan/vert_70/targetscan.cgi?mirg=hsa-miR-4445
